GO term: ATAC complex
Species: Xenopus laevis
Database: Gene Ontology annotations
Description: A chromatin remodeling complex that regulates transcription via acetylation primarily of nucleosomal histones H3 and possibly H4. Shares the histone acetylation (HAT) module of GCN5/PCAF-ADA2-ADA3-SGF29 (or orthologs) with the related SAGA complex (GO:0000124). Contains HAT subunits GCN5 or PCAF in a mutually exclusive manner. In addition to the HAT module contains DR1/NC2B, KAT14, MBIP, WDR5, YEATS2 and ZZZ3 or orthologs. Also regulates the activity of non-histone targets and orchestrates mitotic progression by regulating Cyclin A degradation through acetylation.
Identifier: GO:0140672
Synonyms: Ada two A containing complex; Ada Two-A containing complex; Ada-Two-A-containing complex; ADA2A-containing complex; G-ATAC complex; KAT2A-containing ATAC complex
Parent terms: is a SAGA-type complex
Aspect: cellular component
Evidence codes: IEA electronic annotation

Genes annotated directly: part of, IEA (7):
dr1.L, dr1.S, kat14.L, sgf29.S, tada2a.L, zzz3.L, zzz3.S
